Relations of Homo sapiens AP3M2 in curated interaction databases, through Pathway Commons

AP3M2 interacts with AP3B1 (IntAct/BioGRID) [PMID 28514442, 33961781, 35831314]; AP3B2 (BioGRID) [PMID 35831314]; AP3D1 (IntAct/BioGRID) [PMID 28514442, 33961781, 35831314]; AP3M1 (IntAct/BioGRID) [PMID 28514442, 33961781, 35831314]; AP3S1 (IntAct/BioGRID) [PMID 28514442, 33961781, 35831314]; AP3S2 (IntAct/BioGRID) [PMID 28514442, 33961781]; ATG9A (BioGRID) [PMID 34369648]; CAMKV (IntAct/BioGRID) [PMID 28514442, 33961781]; CCT6B (BioGRID) [PMID 33961781]; DHDH (BioGRID) [PMID 33961781]; EDA (IntAct/BioGRID) [PMID 26186194, 28514442, 33961781]; EPB41L3 (BioGRID) [PMID 33961781]; FGFR3 (IntAct) [PMID 32814053]; GRK5 (BioGRID) [PMID 22952844]; HRAS (IntAct) [PMID 32814053]; IQCF1 (IntAct/BioGRID) [PMID 28514442]; KLRC1 (BioGRID) [PMID 33961781]; LYPD4 (IntAct/BioGRID) [PMID 28514442, 33961781]; MAPT (IntAct) [PMID 35063084]; MEOX2 (BioGRID) [PMID 32296183]; PLCD3 (BioGRID) [PMID 33961781]; PRKN (BioGRID) [PMID 35256949]; SMAD4 (BioGRID) [PMID 31932471]; SPRED1 (IntAct) [PMID 32814053]; TCEAL9 (BioGRID) [PMID 33961781].
AP3M2 interacts with TRIM67 (BioGRID) [PMID 36215168]; TULP3 (BioGRID) [PMID 33187986]; XPO1 (BioGRID) [PMID 26673895].
AP3M2 is in a complex with AP3B1 (CORUM) [PMID 9151686, 16837549]; AP3B2 (IntAct/CORUM) [PMID 9151686, 10611976, 14681455, 15537701, 16837549, 19497727 and 1 more]; AP3D1 (IntAct/CORUM) [PMID 9151686, 10611976, 14681455, 15537701, 16837549, 19497727 and 1 more]; AP3M1 (CORUM) [PMID 9151686, 16837549]; AP3S1 (IntAct/CORUM) [PMID 9151686, 10611976, 14681455, 15537701, 16837549, 19497727 and 1 more]; AP3S2 (IntAct/CORUM) [PMID 9151686, 10611976, 14681455, 15537701, 16837549, 19497727 and 1 more]; BLOC1S1 (CORUM) [PMID 16837549]; BLOC1S2 (CORUM) [PMID 16837549]; BLOC1S3 (CORUM) [PMID 16837549]; BLOC1S4 (CORUM) [PMID 16837549]; BLOC1S5 (CORUM) [PMID 16837549]; BLOC1S6 (CORUM) [PMID 16837549]; CACNG2 (CORUM) [PMID 24217640]; DTNBP1 (CORUM) [PMID 16837549]; GRIA1 (CORUM) [PMID 24217640]; GRIA2 (CORUM) [PMID 24217640]; SNAPIN (CORUM) [PMID 16837549].